Organism: Homo sapiens
Source: MSigDB 2026.2.Hs, GO biological process

Members (819):
ABCB6, ABCB7, ABCB8, ABCC5, ABCC8, ABCC9, ACTN2, ACTN4, ADAM23, ADCYAP1R1, ADORA1, ADORA2A, ADRA2A, AFG3L2, AGT, AHCYL1, AKAP5, AKAP6, AKAP7, AMIGO1, ANK2, ANK3, ANO6, ANO9, ANXA6,
AP3D1, APLNR, APP, AQP1, ARHGAP1, ASIC1, ASIC2, ASIC3, ASIC4, ASIC5, ASPH, ATF4, ATOX1, ATP12A, ATP13A1, ATP1A1, ATP1A2, ATP1A3, ATP1A4, ATP1B1, ATP1B2, ATP1B3, ATP1B4, ATP2A1, ATP2A2,
ATP2A3, ATP2B1, ATP2B2, ATP2B3, ATP2B4, ATP2C1, ATP2C2, ATP4A, ATP4B, ATP7A, ATP7B, B2M, BCL2, BDKRB1, BIN1, BPIFA1, CACHD1, CACNA1A, CACNA1B, CACNA1C, CACNA1D, CACNA1E, CACNA1F, CACNA1G, CACNA1H,
CACNA1I, CACNA1S, CACNA2D1, CACNA2D2, CACNA2D3, CACNA2D4, CACNB1, CACNB2, CACNB3, CACNB4, CACNG1, CACNG2, CACNG3, CACNG4, CACNG5, CACNG6, CACNG7, CACNG8, CALCA, CALCRL, CALHM1, CALHM2, CALM1, CALM2, CALM3,
CALML3, CAMK2A, CAMK2B, CAMK2D, CAMK2G, CAPN3, CASQ1, CASQ2, CASR, CATSPER1, CATSPER2, CATSPER3, CATSPER4, CAV1, CAV3, CBARP, CCDC51, CCL19, CCL2, CCL21, CCL3, CCL4, CCL5, CCL8, CCR1,
CCR5, CCR7, CCT8L2, CD19, CD4, CD63, CD84, CDH23, CEMIP, CHERP, CHP1, CHRFAM7A, CHRNA1, CHRNA10, CHRNA2, CHRNA3, CHRNA4, CHRNA5, CHRNA6, CHRNA7, CHRNA9, CHRNB1, CHRNB2, CHRNB3, CHRNB4,
CHRND, CHRNE, CHRNG, CLCNKB, CLDN16, CLIC2, CLTC, CNGA1, CNGA2, CNGA4, CNGB1, CNKSR3, CNNM2, CNNM4, COMMD1, COMMD3, CRACR2A, CRACR2B, CREB3, CRHR1, CSN2, CTNNB1, CUL5, CUTC, CX3CL1,
CXCL10, CXCL11, CXCL12, CXCL9, CXCR3, CYBRD1, CYP27B1, DDIT3, DHRS7C, DIAPH1, DLG1, DMD, DNM2, DPP10, DPP6, DRD1, DRD2, EDN1, EDNRA, EDNRB, EFHB, EGF, EPB41, EPO, EPPIN,
ERO1A, F2, F2R, F2RL3, FAIM2, FASLG, FCRL3, FFAR1, FGF12, FGF13, FGF2, FHL1, FKBP1A, FKBP1B, FKBP1C, FLNA, FLVCR1, FLVCR2, FMR1, FTH1, FTH1P19, FTHL17, FTL, FTMT, FXYD1,
FXYD2, FXYD3, FXYD4, FXYD5, FXYD6, FXYD6P3, FXYD7, FYN, G6PD, GAS6, GCG, GCK, GHITM, GJA5, GNAI2, GNB2, GP1BA, GP1BB, GP5, GP9, GPD1L, GPER1, GPM6A, GPR35, GRAMD2A,
GRIN1, GRIN2A, GRIN2B, GRIN2C, GRIN2D, GRIN3A, GRIN3B, GRINA, GRM6, GRM7, GSTM2, GSTO1, HAMP, HCN1, HCN2, HCN3, HCN4, HCRT, HEPH, HES1, HFE, HOMER1, HOMER2, HOMER3, HPN,
HPX, HRC, HSPA9, HTR2A, HTR2B, HTR2C, HTR3A, HTR3B, HTR3C, HTR3D, HTR3E, IBTK, IFNG, IL13, INPP5K, ISCU, ISL1, ITGAV, ITGB3, ITPR1, ITPR2, ITPR3, JPH1, JPH2, JPH3,
JPH4, KCNA1, KCNA10, KCNA2, KCNA3, KCNA4, KCNA5, KCNA6, KCNA7, KCNAB1, KCNAB2, KCNAB3, KCNB1, KCNB2, KCNC1, KCNC2, KCNC3, KCNC4, KCND1, KCND2, KCND3, KCNE1, KCNE2, KCNE3, KCNE4,
KCNE5, KCNF1, KCNG1, KCNG2, KCNG3, KCNG4, KCNH1, KCNH2, KCNH3, KCNH4, KCNH5, KCNH6, KCNH7, KCNH8, KCNIP1, KCNIP2, KCNIP3, KCNIP4, KCNJ1, KCNJ10, KCNJ11, KCNJ12, KCNJ13, KCNJ14, KCNJ15,
KCNJ16, KCNJ18, KCNJ2, KCNJ3, KCNJ4, KCNJ5, KCNJ6, KCNJ8, KCNJ9, KCNK1, KCNK10, KCNK12, KCNK13, KCNK15, KCNK16, KCNK17, KCNK18, KCNK2, KCNK3, KCNK4, KCNK5, KCNK6, KCNK7, KCNK9, KCNMA1,
KCNMB1, KCNMB2, KCNMB3, KCNMB4, KCNN1, KCNN2, KCNN3, KCNN4, KCNQ1, KCNQ2, KCNQ3, KCNQ4, KCNQ5, KCNRG, KCNS1, KCNS2, KCNS3, KCNT1, KCNT2, KCNU1, KCNV1, KCNV2, KIF5B, KLHL3, LACRT,
LCK, LCN2, LETM1, LETM2, LGALS3, LGI1, LILRA2, LILRA5, LILRB1, LILRB2, LMTK2, LPAR3, LRP2, LRRC26, LRRC38, LRRC52, LRRC55, LTF, LYN, MAGED2, MAGT1, MAIP1, MCHR1, MCOLN1, MCOLN2,
MCOLN3, MCU, MCUB, MCUR1, MELTF, MICU1, MICU2, MICU3, MIR1-1, MIR103A1, MIR133A1, MIR192, MIR200C, MIR208A, MIR208B, MIR21, MIR210, MIR212, MIR24-1, MIR26A1, MIR29B1, MIR30D, MIR328, MIR34A, MIR424,
MIR448, MIR499A, MIR93, MMGT1, MRLN, MRS2, MS4A1, MT3, MYLK, NALCN, NALF1, NCS1, NDFIP1, NDFIP2, NDUFA9, NEDD4, NEDD4L, NIPA1, NIPA2, NIPAL1, NIPAL2, NIPAL3, NIPAL4, NKAIN1, NKAIN2,
NKAIN3, NKAIN4, NKX2-5, NOL3, NOS1, NOS1AP, NPPA, NPSR1, NTSR1, OPRD1, OPRK1, OPRM1, ORAI1, ORAI2, ORAI3, OSR1, OXSR1, P2RX1, P2RX2, P2RX3, P2RX4, P2RX5, P2RX6, P2RX7, P2RY6,
PACSIN3, PANX1, PANX3, PCSK9, PDE4B, PDE4D, PDGFB, PDGFRB, PDPK1, PER1, PGRMC2, PKD1, PKD1L1, PKD1L2, PKD1L3, PKD2, PKD2L1, PKD2L2, PKDREJ, PKP2, PLA2G1B, PLCB1, PLCB2, PLCB3, PLCB4,
PLCE1, PLCG1, PLCG2, PLCH1, PLCH2, PLCL1, PLCL2, PLN, PLPP4, PML, PMPCB, PPP3CA, PPP3CB, PPP3CC, PPP3R1, PPP3R2, PRKACA, PRKCE, PRNP, PRSS8, PSEN1, PSEN2, PTK2B, PTPN3, PTPRC,
RAB11B, RAMP1, RAMP2, RAMP3, RANGRF, REP15, RGS4, RGS9, RYR1, RYR2, RYR3, SARAF, SCARA5, SCN10A, SCN11A, SCN1A, SCN1B, SCN2A, SCN2B, SCN3A, SCN3B, SCN4A, SCN4B, SCN5A, SCN7A,
SCN8A, SCN9A, SCNN1A, SCNN1B, SCNN1D, SCNN1G, SEC61A1, SELENON, SEMG1, SESTD1, SGK1, SHROOM2, SIK1, SLC11A1, SLC11A2, SLC12A1, SLC12A2, SLC12A3, SLC12A4, SLC12A5, SLC12A6, SLC12A7, SLC12A8, SLC12A9, SLC13A1,
SLC13A2, SLC13A3, SLC13A4, SLC13A5, SLC17A1, SLC17A2, SLC17A3, SLC17A4, SLC17A6, SLC17A7, SLC17A8, SLC1A1, SLC1A3, SLC20A1, SLC20A2, SLC22A17, SLC23A1, SLC24A1, SLC24A2, SLC24A3, SLC24A4, SLC24A5, SLC25A23, SLC25A28, SLC25A37,
SLC28A3, SLC30A1, SLC30A10, SLC30A2, SLC30A3, SLC30A4, SLC30A5, SLC30A6, SLC30A7, SLC30A8, SLC30A9, SLC31A1, SLC31A2, SLC34A1, SLC34A2, SLC34A3, SLC35G1, SLC38A1, SLC38A2, SLC38A4, SLC38A5, SLC38A7, SLC39A1, SLC39A10, SLC39A11,
SLC39A12, SLC39A13, SLC39A14, SLC39A2, SLC39A3, SLC39A4, SLC39A5, SLC39A6, SLC39A7, SLC39A8, SLC39A9, SLC3A2, SLC40A1, SLC41A1, SLC41A2, SLC41A3, SLC46A1, SLC46A3, SLC48A1, SLC4A10, SLC4A11, SLC4A4, SLC4A5, SLC4A7, SLC4A8,
SLC4A9, SLC5A1, SLC5A10, SLC5A11, SLC5A12, SLC5A2, SLC5A3, SLC5A5, SLC5A6, SLC5A8, SLC5A9, SLC60A2, SLC6A1, SLC6A11, SLC6A12, SLC6A13, SLC6A14, SLC6A15, SLC6A16, SLC6A17, SLC6A18, SLC6A19, SLC6A2, SLC6A20, SLC6A3,
SLC6A4, SLC6A5, SLC6A6, SLC6A7, SLC6A8, SLC6A9, SLC8A1, SLC8A2, SLC8A3, SLC8B1, SLC9A1, SLC9A2, SLC9A3, SLC9A4, SLC9A5, SLC9A6, SLC9A7, SLC9A8, SLC9A9, SLC9B1, SLC9B2, SLC9C1, SLC9C2, SLC9D1, SLMAP,
SLN, SMDT1, SNAP25, SNCA, SNTA1, SPG7, SPTBN4, SRI, SRL, STC1, STEAP2, STEAP3, STEAP4, STIM1, STIM2, STIMATE, STK39, STRIT1, SUMO1, TESC, TF, TFR2, TFRC, TGFB1, THY1,
TLR9, TMBIM1, TMBIM4, TMBIM6, TMC1, TMC2, TMCO1, TMEM163, TMEM165, TMEM175, TMEM37, TMEM38A, TMEM38B, TMEM43, TMEM65, TMEM94, TMX1, TOR2A, TPCN1, TPCN2, TPT1, TRDN, TREM2, TRPA1, TRPC1,
TRPC3, TRPC4, TRPC4AP, TRPC5, TRPC6, TRPC7, TRPM1, TRPM2, TRPM3, TRPM4, TRPM5, TRPM6, TRPM7, TRPM8, TRPV1, TRPV2, TRPV3, TRPV4, TRPV5, TRPV6, TSPAN18, TSPO, TTYH1, TUSC3, UBASH3B,
UBQLN1, UBR3, UCN, UCP2, UNC79, UNC80, UTRN, VDAC1, WFS1, WNK1, WNK2, WNK3, WNK4, WNT3A, WWP2, XCL1, YWHAE, YWHAH, ZDHHC13

Gene set: GOBP_METAL_ION_TRANSPORT
metal ion transport
Exact source: GO:0030001
